CNPY4 (Homo sapiens): relations recorded in curated interaction databases

CNPY4 interacts with AIFM2 (IntAct/BioGRID) [PMID 32296183]; ARL4D (IntAct/HPRD) [PMID 16169070]; CHAD (IntAct/BioGRID) [PMID 26186194, 28514442, 33961781]; CLN5 (BioGRID) [PMID 33961781]; GP5 (BioGRID) [PMID 33961781]; ISLR (IntAct/BioGRID) [PMID 28514442, 33961781]; ISM2 (BioGRID) [PMID 33961781]; ITIH6 (BioGRID) [PMID 33961781]; KERA (IntAct/BioGRID) [PMID 28514442, 33961781]; LGR4 (BioGRID) [PMID 33961781]; LRIG1 (IntAct/BioGRID) [PMID 28514442]; LRRC17 (BioGRID) [PMID 33961781]; LRRTM2 (IntAct/BioGRID) [PMID 26186194, 28514442, 33961781]; LRRTM3 (BioGRID) [PMID 33961781]; LRRTM4 (BioGRID) [PMID 33961781]; PODN (IntAct/BioGRID) [PMID 28514442, 33961781]; RXFP1 (BioGRID) [PMID 33961781]; RXFP2 (BioGRID) [PMID 33961781]; TGOLN2 (BioGRID) [PMID 35696571]; TLR4 (HPRD) [PMID 16338228]; TRIM67 (BioGRID) [PMID 36215168].